Transcription factor: HAND2 (heart and neural crest derivatives expressed 2)
Species: Homo sapiens
Database: ChEA3 tissue library, lymphatic
Content: genes co-expressed with the factor in samples of this tissue

Co-expressed genes (300):
MRGPRF, NTF3, INPP5A, SETMAR, RP11-848G14.2, ARHGEF25, MBL1P, RTL1, PGA5, CCPG1, PRKG1, DENND2B, RP13-512J5.1, CADM3, GPR146, C5orf67, RAB40A, AC240274.1, MOSMO, SULT1A4, TMEM98, NDRG2, RP11-903H12.5, ANKRD20A17P, RP11-755J8.1,
SMIM10L2A, SLC7A4, TRIOBP, OAZ2, HOXA3, BP-2189O9.2, RP11-96C23.11, CR848007.2, ST7, SLC30A5, GJA5, TP53TG3D, OR2A1, BP-2171C21.2, CYP4F25P, IGFBP7, FTCDNL1, RP4-758J24.4, HAPSTR1, RP11-213G2.1, RP11-403I13.4, PRSS51, RP11-403I13.9, UBXN8, CTD-2285G11.1,
RP1-172H20.4, RP11-844P9.2, FAM91A1, XXBAC-BPG181B23.6, OR4N2, SMIM10L2B, OS9, TSLP, PINK1, NUDT3, RP11-266K4.1, RP1-152L7.5, OR2A9P, YTHDF3, RP11-553K23.2, RP11-506K19.1, RP13-228J13.10, AC027612.6, CTC-312O10.2, RP13-210D15.4, BMS1P21, ACSM4, RP11-69H7.2, KIAA0040, DTWD1,
FXYD6, FAM74A3, C1QTNF9B, H3P4, LRRC7, AC008694.3, C3orf80, PRR34, AC025263.3, ANKRD20A2P, PTEN, RP11-250H24.2, RP11-408E5.4, AC144568.4, SEPTIN14P19, RP11-113D6.10, RPS4XP16, XXBAC-BPG32J3.20, RP11-236F9.2, TAS2R1, RP11-112J1.3, NKD1, ADIRF, TCL1B, RPSAP65,
ABHD16A, NKX6-2, RP11-211N8.3, RFPL1, RP11-55J15.2, CCDC196, AC073135.8, CICP6, ALDH3B1, GPR162, TULP3P1, CC2D2B, PAPLN, VN1R33P, SSPN, ACKR5, RP3-369A17.2, DUSP19, RP13-210D15.9, RNASE2, GXYLT1P4, PKD1L3, OOSP1, RP5-1059H15.1, LRRC74BNL,
FRG2KP, IFNAR2, OR2A20P, DEFB109A, RP11-50E11.2, PGA4, AC073464.7, RP11-307N16.6, LINC03124, AC027682.1, PRICKLE1, GIMD1, SULT1A2, ZNRF2P2, RP11-23J9.6, RP11-368M16.7, RP11-403P17.5, ADRB3, BAALC, PPP1R2P1, BTNL10P, PPP1R2P2, OR5BK1P, HCAR2, REP15,
AC000095.12, PFN1P6, AP005242.1, TMEM191B, SEC22B, RP11-605P22.1, RP11-474N8.9, RP11-481L19.3, RP11-104G3.2, RP11-294C11.11, RP11-119J18.1, SNX18P3, SCAMP1, OR8T1P, AC007272.3, ILK, CSPG4P5, AGAP12P, ZNF883, RP11-244E17.1, UNC119B, RP11-74M13.5, INHCAP, RPL23AP34, TAOK1,
EFS, RP11-1223D19.1, RNASE3, RP11-23J9.7, RP11-96L14.7, MGAM2, AC004381.8, GARIN4, ZBTB45P2, AC016582.2, RP13-33H18.1, DDN, AAMDC, RP11-108M9.5, UBE2L2, RP11-104H15.12, INSL6, MMP12, PRM2, PDE4DIPP4, XX-FW81066F1.2, EHBP1, MGAT2, RP11-166N6.3, RP11-586K12.13,
SPATA20P1, GPR79P, RP11-1036E20.7, ATXN3L, TMEM128, PFN1P3, C16orf82, OR6F1, RPS21P4, RP11-1280N14.3, OR2C3, SYNJ2BP-COX16, INTS12, ZNF133, CT83, RBBP4P2, SYNJ2BP, IQCF5, SLC9C2, ALX3, RP11-756A22.7, RPL23AP87, CCDC192, MOXD2P, ZNF32,
RNY4P13, GLUD1P2, ANO5, GRIFIN, NSFL1C, CBY1, ANKRD20A9P, ADAM20P1, NUDT7, CST13P, CALHM6, STRIP1, ZCCHC18, ANKRD20A1, RAB40AL, RP11-215A19.2, AC023908.1, ABO, GCSHP3, TSTD3P, NPPA, PAIP2, AC010547.9, BMS1P3, AL365273.1,
CCNQ, LINC00674, DAQB-331I12.15, NBEAP3, RP11-407P15.1, RP11-382B18.5, PPP1R2P4, RP5-1173I20.1, SERTM2, RP11-458D21.5, CIMIP6, CATSPERZ, TUBA3C, RP11-340E6.1, LAP3, SERGEF, ULK4P2, YAP1, CYP2G1P, ADORA1, L3HYPDH, RP11-262H14.11, CXorf51B, OR2A42, AC005255.3,
PSPC1P1, MTRF1L, AF011889.5, ST3GAL1P1, VASH1, RP11-84A14.6, PTCHD3P1, RP11-369J21.13, MRPL35P3, GRIP2, HCAR3, RP11-249L12.1, TBC1D14, EFR3B, RPL23AP82, RP5-905H7.7, RPS10P14, RP11-402G3.3, RP11-505K9.4, BRI3BP, SELENON, E2F4, CCDC175, CTD-2666L21.1, PPP1R2P10
